Factor: THAP11 (THAP domain containing 11) (part 5 of 5)
Species: Homo sapiens
Database: GTRD 20.06
Method: at least one ChIP-seq meta-cluster of the factor in the promoter, -1000 to +100 bp from the transcription start site

Bound genes, continued:
GMFB, HEATR5B, GPN2, ACAD8, RNF14, OLFM1, SF3B6, ALKBH1, KLHDC8B, ATP5MK, TBPL1, RB1, TRO, FAM24B, MED24, ZKSCAN1, RPS11, RNF139, FCSK, TRMT61A, SEMA7A, AC008764.6, TAB2, MT-TQ, ENSG00000272894,
SLC23A2, ENSG00000283352, DYNC1LI2-DT, DNAH14, GPATCH4, POLDIP3, AKAP11, POU2AF1, COA3, ODAD4, AC025271.3, ZNF528, ZNF695, RN7SL810P, FBXO33, AC083843.2, TEX38, PSMC3IP, AMT, RPL28, RICTOR, ENSG00000248235, ADORA2A, MSH5, PRKN,
AMOTL2, AC010907.2, AIMP1, DNAJB9, GH1, IGF2, TUBB4B, MLF2, ENSG00000271538, PITPNA-AS1, LOC124904048, SUGT1P3, MED16, ZNF333, ZNF84-DT, IDI1, ENSG00000256030, CSGALNACT1, POLI, AC067750.1, ANKRD20A3P, BRD9P1, SRFBP1, DAB1, WDR48,
RHOA, THAP11, DIABLO, SAT1-DT, AOC4P, ENSG00000253603, LINC01144, UTP25, LINC01843, RNF157-AS1, KIF23, DDIT4, GAREM1, ZNF571, HNRNPC, AC008572.1, SOCS7, CCDC66, ENSG00000228839, ZNF266, SERPINB1, USP38, DPAGT1, ENSG00000258704, VPS11,
EIF2B2, AC090826.2, ATF6-DT, SLC27A1, AKR7A2, OGA, MYL11, WDR77, EIF3D, CC2D1B, AC090844.2, LRRC46, MIR3195, ABTB2, PPP1R9A, NAXD, AC243571.2, WASHC3, AP5B1, G2E3, ZNF771, CCDC138, CASP2, LMAN1, ENSG00000258285,
ENSG00000277460, ROCK1, ZMYND12, MAFA, CENPQ, SURF1, ENSG00000282840, IFNGR1, ENSG00000276116, MSANTD4, TSGA10, CCDC82, PRORSD1P, UBAP1L, INTU, AC104564.3, RPL7, DCUN1D5, TMEM135, CASP7, MMS22L, ENSG00000224086, ARFGEF1-DT, WDR83, ZNF292,
LMNB2, PMS1, SLC20A2, DIAPH3, RBMX, MRPS34, ROM1, ZC3H10, ACADM, PPOX, PGPEP1, RPL22, RNF145, PDCL3, AL357127.1, PROSER2-AS1, ZNF530, STAG3L3, TVP23B, RNA5SP283, SKOR1-AS1, ENSG00000282836, DLG4, ARMC1, MED23,
LTN1, ITGA9, ENSG00000273724, TYK2, APC, TERF2, LINC01278, MAGOHB, DYNLT2, TTC28, TIMM23B, RNU1-38P, PRSS12, NUDT1, AJUBA, ELK4, OAT, EFCAB14, MAPK1IP1L, FAM21EP, SH3RF2, RFX3, HSPE1-MOB4, RNF34, EIF3B,
TXNDC11, TMEM198B, BCAN-AS2, XRN1, SKIC3, SSUH2, ENSG00000247324, ZBTB48, PRPF38A, COPB1, ZBTB18, TSNAX-DISC1, MRNIP, GABRE, SP3, UBXN10, BRD2, SUPT16H, RUSF1-DT, SMIM30, STARD4, NAT10, LSAMP, UHRF2, CST9,
PTPN9, AL392046.1, FGF21, UBL7, LINC01260, CFAP46, WDR37, PPP3CB, ENSG00000261717, ZNF346, CDC37L1-DT, CHD8, SRP68, DHRS4-AS1, SNAP25-AS1, RILP, AGFG2, RHOC, ENSG00000258504, LPCAT3, ANKRD13B, UBE2D3, IP6K2, RPL14, MRPL34,
CAMP, ENSG00000273015, B2M, SCN2A, TCF12, GPBP1L1, PTTG1IP, TXNL4A, TMEM168, DNAJC16, RHOG, ZSCAN26, USPL1, WTAP, AK2, BRWD1, RPS27, HDAC6, PBRM1, PRKACB, CHEK1, SPMIP6, DEPTOR, HERC2P2, TMEM260,
SLC35B4, MIRLET7IHG, HCG27, PPP2R2A, ZFP30, ATP7A, SART1, SLC26A2, PPIB, CENPA, LOC105372480, EPS8, LOC124903629, DVL2, LINC02008, AC104564.4, TAOK2, ENSG00000261029, USP11, USP4, POLR2K, C15orf40, SNORD45C, TESK1, DHPS,
AP1S3, TMED1, CCDC142, RPL23AP5, ZDHHC5, AC010997.2, DDX60L, DOCK1, SLC25A25, SYNJ1, MAN2B2, NES, RMND1, ATP8B1-AS1, IPO4, ZFAND2B, LOC105377329, PALLD, WAS, MUTYH, ID2, TMCC3, PAIP1, ENSG00000236053, UROD,
GSDME, RPS15A, GRIFIN, TMLHE, FAM199X, ZNF317, YARS1, RAD50, PEDS1, RPS21, SNAPC3, NSA2, LINC00355, SEPTIN2, NAA60, PRKD2, ENSG00000265451, VAMP1, RRP15, LINC01270, SEC1P, DISP3, AC026458.2, DENND10, ABCB7,
AL158211.3, FLJ33534, ZNF274, LOC124904917, TGIF1, HPS5, DAZAP1, ATG101, GPC2, GAA, SCN3A, CRYM, DNAJC9, TIMP2, C2orf76, RPS6KC1, LINC02525, ABLIM2, MYSM1, SLC22A23, ZSCAN31, ENSG00000282988, ISG20L2, GSPT1, PRDM8,
SRSF2, MAVS, PRDX1, RNPEP, PMEL, WDR26, AL356441.1, TTYH1, CTSA, RAD17, TMEM60, ENSG00000276784, ZFHX3-AS1, ZC2HC1A, NUTM2A-AS1, LINC02210, MKRN2, HIVEP3, ZNF230, PIP5KL1, PRKCI, ENSG00000259171, PPP1CC, ENSG00000272277, RAB35,
BOD1L1, MMS19, ALKBH4, LNCTAM34A, DNAH11, ADAMTS17, ATXN2, FADS2, FALEC, DNAJC12, ENSG00000255104, ZNF717, HSPG2, COXFA4L3, PHF5A, ENSG00000263212, AC007731.3, ABCF2, IL32, MST1, RBFA, LINC02614, ZHX1-C8orf76, ENSG00000267334, LINC01251,
DDX51, SHOC2, SPRY4, SEC24B, MT-TE, ENSG00000234688, MAP3K3, HPRT1, ERLIN1, HSD17B2, CARD19, CCDC191, GIRGL, LOC101927702, AC074032.1, AP001062.2, NENFP3, EXD1, CALCOCO2, NOL11, ENSG00000223635, PHF1, ENSG00000224093, ENSG00000176700, MAPRE2,
AC087752.3, DHX37, TTC39C, TXLNA, LOC124904695, EDEM1, ENSG00000267858, APEH, RIPK2, TNFRSF14, GLYATL1, B9D2, MIER1, SRPRA, DCDC1, AMACR, NKAPP1, RPAIN, MAX, LIPT2-AS1, AKAP3, CAPG, RTF1, YES1, AC073896.4,
PTK2B, PPP2R5C, LCN10, LAMC3, NINL, ENSG00000272410, RBM26, NFE2L2, IGLV1-40, TRABD-AS1, FNTB, EIF4EBP1, DYRK1B, SARM1, ARRB1, THRA, EML2, ALG6, RABEP1, SPATA17, ZSCAN18, KLHDC2, CHAMP1, ZNF81, MIR3613,
ABCC5, AC242988.1, DBI, FAM193B, ARB2A, SIRPA, AC026803.2, C1QTNF6, LRRC41, MIR759, SMAGP, TYW5, ENSG00000267084, NSUN4, ZNF850, MRE11, METTL21A, PWWP3A, C5orf34, PURB, MEX3D, KIF2C, RAP1GAP, MBTPS1, MRPL9,
LOC105377134, AL139246.5, C1QTNF1, C1orf52, MIR924HG, SLC33A2, ZNF154, ENSG00000256966, KLF15, CYB5A, RAB5C, FAM43A, ABI2, ATOH8, ENSG00000231188, HES4, PA2G4, CCZ1P1, ATG4A, FUBP3, RMND5B, RRN3P3, SZT2, AL035427.1, ECSIT,
ADAP1, MTSS2, CRY2, LRIG2, TRMT13, KHSRP, FDXACB1, ENSG00000230084, EXTL3-AS1, NEMP1, ZWILCH, TRIAP1, DPY19L4, GATAD1, GANC, DNAJC2, ANGEL1, GSK3B-DT, PDZD9, METTL17, UGDH-AS1, XIAP, SLC67A1, GHDC, ALKBH2,
C17orf114, ZNF252P, CCL20, GCLM, ACSL3, IL40, XBP1, ALDOA, IL17RC, GLTP, ZNF10, BRCA2, ENSG00000235280, RNF168, RABEP2, B4GAT1-DT, ORC4, ARPP19, NEDD1, DCUN1D4, ENSG00000259319, TCERG1, GRM1, AC007780.1, ENSG00000273066,
MICAL2, CEP41, RNFT2, TMEM63B, TNIP1, TMED7, DOLK, HCCS, PRSS56, AHI1-DT, MSRB1, C1orf220, ENSG00000271443, PTPRN2, USP24, ENSG00000253552, OLFM2, RNU5E-1, LHFPL4, MXD3, MRM3, SELENOK, SGK1, RFESD, AC008443.3,
SERPINA10, RUNDC1, DCAF17, AC015802.4, LCMT2, NUP133, ANKRD11, CYP2E1, USP14, GPR108, AFG3L1P, TASOR2, FAABTP, ZNF16, TTLL1, C11orf65, MMUT, ENSG00000225880, LYPLAL1, ENSG00000213204, CLN8-AS1, RNU2-63P, CSDE1, ENSG00000213539, SEC23A-AS1,
SRSF10, WRAP73, GNB1, HAS3, MIXL1, TMEM141, TBKBP1, SDHAP3, TUT1, CENPE, USP45, MYC, UBR2, SLC19A1, MAP3K13, RPS4X, ELMO2, UTP4, TRPM4, ENSG00000269859, TMED8, GRIA2, MIR3913-1, ENSG00000170089, LOC124901582,
KCTD14, ENSG00000255835, BRMS1L, UBQLN4, ENSG00000227313, PIP5K1A, SLC17A5, AP1B1, CAPRIN2, NRBP1, ENSG00000275395, AC098850.2, DDIT3, BCL2L11, CCN2, MTARC2, LBX2, SRRT, LOC105372988, TAF13, SH3BGR, PAK1IP1, ENSG00000267416, NR1H3, AP001432.1,
RASSF4, TIPE2, PCMTD1, UQCR10, SLC35E1, USP8, AP3M1, MARCKSL1, LINC01547, PATZ1, ENSG00000187534, ASTE1, UBA7, ATP2B4, PSMD7-DT, SEC61G-DT, ATP5F1A, CCM2, ARHGEF3, FBXO28, ZBED5-AS1, RNF38, SCAF8, ENOPH1, NANS,
TNPO1, AC114271.1, MED18, NHP2, NAT9, ELP3, RPLP1, RPL18, SREBF1, AC111149.2, LINC02593, LRRC40, TRIR, TARBP2, MRPS26, SNORA74C-1, MTRF1, B4GALNT1, ARHGEF2-AS1, LZTR1, LOC124903852, TIGD5, CKAP5, MANEAL, ST6GALNAC6,
SH3BP1, AC007637.1, ENSG00000237298, REX1BD, LINC01484, CLCN6, HAUS6, BAK1, TP53I11, FERRY3, ENSG00000167774, CENPK, AC091979.2, UBN1, HEMK1, DIP2C-AS1, TOM1L1, MAG, RDH10, NCAPH2, ITPR1-DT, ZNF223, CRAMP1, SLC25A46, SYNGAP1,
LINC02410, PCYOX1L, TRAPPC14, RANBP2, ZNF778, PIK3R6, DYNC1LI1, SEZ6L2, EPG5, MLH1, ENSG00000164616, ZCWPW1, LIMD1, F10, DOHH, THAP6, RCC1L, RPUSD4, LOC105372430, NAA80, TRAPPC10, DCP1B, ENSG00000223768, GFM2, AC022146.2,
IL6ST, ENSG00000240006, POLR3F, TBC1D9, DDX19A, RANBP1, PKM, IL6R, TIPIN, AC092720.1, CFAP20, ARHGEF17, INTS1, RNASEK, MAP3K1, SNAPIN, POLG2, MLF1, ZNF598, RALY, ICAM2, CHD6, NOB1, PLXDC1, ENSG00000280357,
METTL1, DKKL1, DOK4, UBE3C, SF3A2, GPR3, RNF2, TMEM132B, A1BG, SVIP, ENSG00000181135, ZNF239, CEMIP, PNO1, ITGA3, CHCT1, SFR1, MKRN3, DNTTIP1, FAM3B, ENSG00000258010, SPECC1-DT, FCHSD1, LINC00523, TAF1B,
IKZF5, TOX4, MIR22HG, SLC25A42, SLC35E3, PXN, RNF126, PCMTD2, COPS3, SLC71A3P, IDH3A, PAQR9-AS1, EMSY, ZNF25-DT, ATRAID, FAF2, PKIB, PDE4A, RECQL4, MTHFD2L, HCFC2, SDHAF4, SPHK2, HCFC1, TTK,
GXYLT1, CAPZB, THOC2, ENSG00000271888, BSCL2, USP32, LLGL2, STMP1, TMEM165, DTL, FOCAD-AS1, H2AZ1, AMN1-AS1, PIEZO2, AQP3, TMEM230, TANC1, SNX29, FAM81A, SNRPF, POLR3E, NUP50-DT, PCLAF, EMC6, SYNRG,
ENSG00000214439, XPNPEP1, CLSPN, DENND3, PPFIA4, AL031432.3, ENSG00000270876, MAN2A2, COG4, LRSAM1, ZNF213-AS1, CDK4, FUZ, HEXD, AKAP1-DT, PAIP2, PFDN5, ARMC6, CRY1, ZSWIM7, SMAD7, AC019131.1, MAP3K8, IBA57-DT, ARHGEF39,
TMEM86B, ENSG00000275559, ITGA9-AS1, SOX6, RB1CC1, SEC23IP, IPO9-AS1, EHMT2, INPP5K, LOC105376060, DNAAF5, SPCS1, PTMS, ALOX12P2, AC004233.2, AATF, TLCD1, UBA2, STX6, ENSG00000263020, RPS20P28, AC020891.2, ZNF567, SYCP2, FBXL20,
HEATR6, PCBP1-AS1, COPS7B, MIR4470, CCDC28A, TNPO2, AL162591.2, VAMP8, MTERF3, ENSG00000261459, ZNF558, PPAN-P2RY11, CYTH2, LRPAP1, C10orf88B, SEC14L1, GOPC, AC022007.1, PALM, ATAD3B, GULP1, LETMD1, PKP3, ENSG00000257800, ARAP1,
COQ8B, GDAP1, LOC124909425, GAB1, SOD2, FBXW11, DIS3L, RNF151, BARHL1, CDC6, CBX3P2, ZNF408, H4C5, UBE3A, LINC00345, SPPL3, TGFBR1, TJP3, PDHB, TLCD3A, UNC13A, NODAL, AC006960.3, NABP1, ZNF845,
SLC9A7, SCG2, PABPC1L, ENSG00000173366, MARVELD2, PDCD7, KRABD2, BCAS2, TSFM, SIRT6, AGTPBP1, TUBGCP6, STK38L, TNRC6A, APBA1, MED30, COTL1, ZNF407, ARGLU1, ENSG00000275688, HDAC7, PAF1, SEL1L, CAPNS1, RAB33B,
ENSG00000234678, ACOT8, ZNF653, LOC124900322, LOC124902108, TRABD2B, TTC13, CSNK2B, GOLGA7B-DT, AC005823.1, MYCL, CFB, YWHAEP7, FUNDC1, PCSK1, INTS14, PMS2P4, AC118754.2, PGAP2, COPS6, CDIPTOSP, FGFR2, IST1, POLD3, ISM2,
BTBD3, DTD1, RHOT1, RNF103, TXNDC12, ZNF28, ENSG00000236869, METTL14-DT, CHCHD6, GMPR2, MOB4, CD70, H6PD, PANX1, RALGDS, GCNT3, LRIF1, AK4, PRMT3, RHOF, PYROXD1, PACRG-AS1, RPL39, PDRG1, ENSG00000162840,
ILF2, LL0XNC01-250H12.3, MAPKAP1, AC068473.5, ERV3-1, PTPRA, NUDT8, POR, ACOX2, FAM227A, MAP3K2-DT, BCRP2, AL358472.4, Metazoa_SRP, AEN, TAFA5, SLC25A5-AS1, RPL36AP45, PDE4DIP, ZNF71, ISG15, ENSG00000269303, POU4F1, SEM1, TMEM43,
TAOK3, ENSG00000266575, CT62, CDKN2D, MARCHF4, AC010205.1, EBPL, ASGR1, NOP9, IFI16, BCL2L1, INPP5A, LMAN2, RN7SKP114, ENSG00000186301, SPC25, BCL3, ZNF133, PFKM, SFRP4, SLC39A9, TRMT2A, ZBTB22, ITGAE, ENSG00000255968,
SLIRP-OT1, ELP5, PPT2, SPA17, AC130710.1, BAG1, MMP16, SSX2IP, RAB28, ZNF689, NOL4L, ENSG00000255073, NCBP3, PRDX5, BICRAL, ESRRA, MARCHF9, CFL2, METTL8, KMT2C, RBCK1, UQCC1, ABCC3, AC007655.1, NOD2,
STX12, AC145285.6, CLCN5, SERPINB8, YARS2, LMNTD2, SYDE1, WDR12, TMEM138, GOLGA2, OSGEPL1, CANT1, DTNBP1, SMPD2, MIR5588, SAXO3, IDH1-AS1, QRSL1, GADD45A, ANKRD46, ENSG00000280129, C19orf81, UNC80, ENSG00000254275, MOK,
RNF187, ZC3H6, ZNF550, SLC41A1, ENSG00000275294, LGR5, P3H2-AS1, TNIP2, AC006157.1, AQR, STK33, CHDH, AMN1, JAGN1, GPCPD1, RPL11, ENSG00000279747, RPS12, ENSG00000214369, AL591222.1, ENSG00000272822, GLT8D1, TCF4, RPLP2, TMF1,
AGO1, THAP7, ENSG00000238166, PSMA6, ENSG00000279812, TOP3B, MRPL3, TMX1, ZFP28, MED31, HNRNPK, ADSL, DR1, TMEM134, MORN2, AKAP10, RBM14-RBM4, HS3ST2, LOC100128770, RPL36, SHBG, LRRC4C, RPIA, GNPTAB, GTPBP6,
LINC02499, AC092117.1, CNNM3, INTS4, MAGIX, CUL1, AC090983.1, ATAD2B, PIP4P2, PRNP, CCNJ, EXOSC9, GATM, AC007663.3, KIF5A, NDUFA6-DT, ADK, ENSG00000260101, ENSG00000267110, KBTBD4, JOSD2, LOC102723305, ENSG00000196096, MRPS10, PHF13,
ZCCHC24, FANCG, POLR2L, ENSG00000205622, ENSG00000273269, HNF4G, ENSG00000279744, MRPL51, LTV1, RAD1, NPW, ELOF1, ENSG00000228737, SMG1, BAP1, GIN1, AP001412.1, AC009163.7, CUX1, BUD31, SAA4, MXRA8, IL4I1, RSF1, LARP4B,
ATXN7L1, SETDB1, ENSG00000250913, ABCC2, NOTUM, SRRM3, ANKMY2, TRAPPC3, PDCD10, SLC39A7, IL17RB, Z93930.2, RETREG2, AC110769.2, ENSG00000255966, ENSG00000272921, BTAF1, PARP2, DMWD, RNU6-468P, NR4A1, PTPRG, RABAC1, GPSM3, RPL8,
MCCC2, ENSG00000230124, ZBTB11-AS1, NOLC1, PSD, MAN2B1, MFN1, WBP2, ARL14EP, ENSG00000239523, RNF41, SOX13, RASSF7, RRP1B, FBXO15, ZBTB12, HECTD4, ENSG00000272459, SPIN4, BCL7B, COX7B, TCFL5, ENSG00000232104, RALGAPA1P1, TIGD4,
IP6K1, SDC1, CKS1B, A2M, H2AZ2, ZNF470, EIF5A, CWF19L2, GTF2H5, SSBP3, DNAJC9-AS1, ELAPOR1, RNF138, ENSG00000227589, ELOA, TRCR1, ENSG00000254363, CDK8, RASL10B, HNRNPA3, PPM1K, ZNF280C, ZSCAN21, KDSR-DT, ZNF674,
ERCC6, KAT7, LURAP1, FAM13C, AGAP1-IT1, WFIKKN1, SCAT1, MED1, ITLN2, TATDN2, TBCK, EXT1, HECTD3, AL807740.1, UMAD1, MFF, NFS1, IFT81, AC011498.1, ZNF182, PTK6, ZNF780B, AC118658.1, WDR3, PRELID2,
FAM174A-DT, RPL15, RPL23A, PTEN, JPT1, JMJD7, TMEM161B, POGZ, ZNF23, ZEB1-AS1, LOC284788, TMEM62, PSMC1, BRD4, ACTR1A, PSMA3-AS1, PPP1R13L, KDM7A-DT, GRB7, ZNF7, GORASP1, INHBE, LINC02569, PSME2, NUDT16,
BICD1, ENSG00000281501, LINC00216, ADAMTSL5, THAP5, SRCAP-AS1, ENSG00000281010, PPM1N, ENSG00000275674, VSNL1, NDUFB2, GRB2, ZNF487, USF1, ZNF816-ZNF321P, PGLS-DT, ENSG00000261348, SLC46A1, SLC2A13, EIF1AX, CA14, SMAD4, STKLD1, AL139384.2, ENSG00000260420,
TTBK1, ZNF146, SNRPA1, PEX12, WIZ, STIM2-AS1, ENSG00000249679, AC092944.1, RNU6-1106P, GLIS2-AS1, PRR12, AC006238.1, SMCR8, ENSG00000256100, LINC01609, PRCC, ASPH, AJAP1, RBM27, SCMH1, GLUD1, PCM1, DNAJC3-DT, CASC3, ENSG00000256632,
TOM1L2, FBXO6, KCMF1, USP42, MTOR, ATAD3C, THAP9-AS1, CASP10, MEAF6, TTC38, AC009087.1, GCFC2, CD72, LASP1, POLR2C, AL109945.1, PHYHD1, TRAF3IP2-AS1, SLC34A2, HACD1, LRRC71, TERF1, ACAT1, CENPH, PDLIM2,
C7orf25, AARSD1, MRPS24, SPAG8, ENSG00000224897, RIGI, ENSG00000213061, ENSG00000279886, CREB3L3, CDKL4, RPS27A, FAM151B-DT, ENSG00000256566, AGPAT1, MRM2, CIMIP5, FAM229B, CPSF1, EMP2, SLC7A11, CLTA, HCN3, BCL10, PRAP1, KLHL17,
SLC30A5, SETD6, LYRM1, SNX10, WDR18, ZNF501, ENSG00000270177, PYCR2, MRPL19, USHBP1, ETV2, NSMAF, RAB14, RNF6, LINC03235, ENSG00000262801, VPS72, KLF10, MMP15, AC005786.2, GALE, GRK2, ZNF414, AC099343.2, ENSG00000225506,
AP002761.4, Z97653.1, GSN, OPHN1, ENSG00000272994, CCNT2, MLXIP, ENSG00000100101, LRRC8E, SCMH1-DT, AC087239.1, MON1B, PSMB9, NR1D1, GMEB2, TTC23L, PPP5C, CD164, BUD23, RAVER1, AC005972.3, MSANTD2, ENSG00000264057, ORC2, MIR153-1,
ENSG00000280303, SMIM13, NRDC, AL031056.1, ENSG00000273155, TMED10, NSMCE4A, KLHL2, PGM2L1, SUV39H2, MTA1, SNORA57, ENSG00000236519, SAMD15, SAP30-DT, ANKRD39, MTHFS, CXADR, HSPH1, ARG2, LATS1, LOC100996437, EIF3J, LEPROTL1, DEAF1,
MTFMT, HBZP1, RFC5, ABHD8, PSMA1, SERPINB9, TAFA4, COG1, INTS8, MPDU1-AS1, NBAS, CATSPERB, SPART, STING1, CAAP1, PSMA7, MXD1, MEIS1, KLHDC10, CAMKK1, MISFA, YIPF4, USP16, ENSG00000064489, RBL1,
TWF1, NUDT13, BUB1, ZER1, DYNLL1, ENSG00000250938, ENSG00000254483, DLX2, SNRNP70, ENSG00000258957, CTDNEP1, ITCH, MAP3K10, ENSG00000247199, NAGPA-AS1, PDSS2, VIRMA, SSR1, ENSG00000237301, KATNB1, ENSG00000269921, RAMACL, SC5D, TXNDC15, SULT1A2,
MAN1A1, HCG18, STK16, MIR4734, PHC1, AL136301.1, PC, TMEM140, DPH2, CCNY, ENSG00000238132, PPP4R1, RNASEH1, PTPA, STRADB, CYBC1, ZNF460-AS1, AGMAT, PAXBP1-AS1, BTF3L4, ZDHHC23, ATG4B, INTS6, RN7SL621P, OSBPL7,
HNRNPU, RAB20, MIR4999, ATP6V1A, CROCCP2, ENSG00000260173, MTFR2, PCBP3, RIT1, SP7, IFT56, LINC01431, SH2D5, OTUD1, KLC4, NFYC, ENSG00000249240, TPI1, ZNF37BP, RNU11, EIF4A2, FAM149B1, C8orf82, HAUS5, ENSG00000279879,
CLDND2, WNK4, ZNF214, GATA4, TMA7, SSBP1, ONECUT1, ATP5MC2, TARDBP, ENSG00000228144, PARP1, FLYWCH1, VPS36, AC068580.1, RPS27L, EFNB1, ARHGEF7, ENSG00000269054, SPNS1, C1QBP, ENSG00000171570, THAP3, HIBADH, AC034102.3, RPL10A,
ATG10, GGT1, GOLGA5, SNORD55, SDF4, HINT3, SIRT4, CHRNA4, BAIAP2L2, TAF12, COX19, ANTKMT, LRRC57, ZNF282, OTUD6B, ZNF184, PURG, CSAD, ANKRD26, WRN, MALAT1, CDK11A, AKAP8L, IFIT3, EIF3L,
SYT14, VAX2, SEH1L, METAP1, KCTD13, DNAJB5, NUS1, C1orf50, TMEM177, PLA2G4C, BOP1, BBS2, GOLT1A, IGF2R, ACP1, DSC2, SLC31A2, CA13, SLC45A4, GREB1L-DT, SORBS1, SULT2A1, CKAP2-DT, GGA3, QRICH1,
ENSG00000280331, PPP1R37, ZNF436-AS1, TPGS2, ARHGAP1, FAM13B, TIGD1, ENSG00000249540, ENSG00000277112, DCK, ACTG1, EVC, PPP6R1, CHPF, HIPK1-AS1, CNOT2, ZBTB11, ENSG00000232445, HTR7P1, LOC100507053, ZNF30, LIN7A, CD55, NRAS, SMG1P3,
SGO1, AC005280.1, ZNF585B, KATNIP, SNORD95, UBOX5, SLC38A9, URI1, SNRK, COQ9, ENSG00000250999, ARHGAP11A, OTUB2, SUPT20H, ANKRD42, MGAT4A, RNF19A, SPAG9, SERPINA1, NFIL3, KPNB1, TRIM69, LRRC49, IQANK1, RUBCN,
BNIP1, ENSG00000256500, NDC1, ZNRF3, CFAP90, ZNF213, MIA3, ENSG00000260213, ENSG00000214796, TMEM101, SERPINI1, SRSF11, RNF208, TMEM231, PRLR, AC093503.1, AC020910.5, ENSG00000273432, PSMG1, CLDN12, LBR, QTRT1, SPECC1L, GLS, AC078802.1,
TMEM74, EIF4G2, AL359710.1, CSRNP3, WDTC1, C16orf46, UBALD2, PFAS, ATG7, ZNF783, RBMXL1, TXNDC16, LINC00242, PSTK, ZNF706, ENSG00000251079, FAHD1, CACNG2, MARCHF7, RAC1, NARS1, SUPT7L, CALU, ERCC4, ATG9A,
H4C3, ENSG00000246263, ENSG00000224616, GPNMB, ENSG00000237854, SNX7, PIGV, DDX19A-DT, SLC27A4, FRMD5, ZNF691-DT, PTMA, PACRG, AC233992.3, CEP120, FUNDC2, CCDC51, DNAJC18, RUVBL1, PRSS36, ARRDC1, PGK1, STK17B, SMARCAD1, FGGY,
RPS28, ENSG00000267422, ZNF431, PMS2CL, RGS3, MATN1-AS1, FIBP, WDR53, ENSG00000254233, RNGTT, CXXC5, SCG3, TMEM198, KIFC2, GNAI3, DCBLD2, RPRM, ATP6V0CP3, USH1G, SSBP4, YAE1, ANKFY1, LOC124900476, PKN2, CDK2,
ARID5A, RPL22P20, CDC50A, SNORA16A, PPP6R2, UBE2H, PSMD4, MIR5696, LSM8, MRFAP1, NAPG, ALOXE3, VPS50, EMD, TIMM9, SCYL3, SRGAP1, ZNF135, ENSG00000228933, GATD3, HECA, PMS2, SPEF2, ADD3, SPPL2B,
PREP, VWA8-AS1, MDH1, NRF1, KANSL1, HEY1, TSR3, ENSG00000249745, HTR5A, ENSG00000272677, MSL2, POLR2F, RAB42, SLC25A11, OCIAD1, LYPD5, NEURL4, C3orf38, CD46, MALSU1, MBL2, TTLL9, MYO1C, ENSG00000258728, SLC60A2,
HRH3, FYN, AC021594.2, GNPTG, TMEM205, MIR1224, ACTR1B, ENSG00000263307, ENSG00000227383, USP34, EFEMP2, C19orf53, DDX31, MNS1, AC027601.3, ENSG00000235790, MLLT6, LRRD1, LARP4B-DT, AC013565.3, ARID5B, PTCD1, ENSG00000226239, MSH6, SS18,
SENP1, ZBTB45, PRKRA, MYO1E, MOGS, BTBD7, MED4, POP1, TRAPPC13, ZFYVE1, ENKD1, GTF2B, HEBP1, NLE1, CDKN2C, LOC102724159, PDPR, GON7, SIN3A, XPOTP1, NRN1L, ISY1, ENSG00000257433, FOSL2, MAN1B1-DT,
AC106874.1, ENSG00000245904, ZC3H14, ENSG00000275645, ENSG00000141979, ERICH6-AS1, ENSG00000237436, ENSG00000272647, MCTS2, SLTM, SHLD2, CPT2, CSNK1G1, TMEM59, GYS1, FBN3, NOP2, AL731577.2, ENSG00000271918, SANBR, MXRA7, EXOC6B, RPS10, SIRT3, ZNF787,
GDPD1, DCAF5, F5, NOL8, NPY1R, GIT2, TAP1, ENSG00000276019, BTBD2, DENND3-AS1, SOWAHC, DSG2, DNAJB12, ASAP1, SYMPK, RRAS, FKBP2, ENSG00000251118, SETDB2, ASCC3, FLNC-AS1, SND1, IFT88, CEP83, THUMPD3,
RHBDD3, CERT1, ZNF142, ZNF582, TAFAZZIN, NR0B2, MSRB2, SRR, C18orf32, ENSG00000226242, SLC25A5, CLK4, STXBP5L, IGKV6D-41, ENSG00000267188, USP34-DT, PCF11, LINC02210-CRHR1, PATL2, ENSG00000260156, LINC00240, RPS19BP1, MIR1289-1, SUGT1P4-STRA6LP, NEPRO-AS1,
SEC11A, RP9, LCORL, ENSG00000151327, PPP4R3B, SLC39A8, APIP, ERG28, AC134682.1, ENSG00000227370, SAC3D1, BDH2, LINC00112, MSTO1, MT-TG, MACC1, LINC02800, SELENOOLP, CCNL2, CHMP1B, ALDH3B1, RARS1, DPY19L1, ZFR, ACOX3,
SLC35H1, MIR193BHG, THPO, PER1, BYSL, PTDSS2, PRKCA, ENSG00000260057, ZNF48, TPR, GSE1, MIAT, TAMALIN, ZNF790-AS1, CHCHD2, OSER1, UBXN11, CSE1L, SYCE3, SPAST, SRCIN1, DNAJC28, TRAFD1, CHTF8, CRYZL2P-SEC16B,
H2BC14, MIR3131, IGLV6-57, LOC100652758, TRIB1, ENSG00000268744, ATP5MF, TMEM14B, SLC25A40, AC068675.1, MYBL2, MFGE8, SELENOS, CDK13, HAPSTR1, LOC100420879, SMARCA4, C19orf73, R3HDM1, SCLY, ZBTB8B, NDFIP2, ZNF460, VAMP3, CFAP61,
MIR4664, LMTK3, NUP42, ZNF664, CACTIN, ZFAND3-DT, ACTN3, AP000781.1, CD274, MPPE1, RNH1, HIRIP3, ENSG00000258186, SRP19, LRFN2, ERCC6L2-AS1, VPS8, F13B, ST20-MTHFS, LINC01820, BAIAP3, ZC3H18, AL365356.4, RFX1, HES6,
SUGT1P1, LRRTM3, SLC2A1-DT, ENSG00000253695, ZNF148, ENSG00000258790, AMDHD1, NPHP3-ACAD11, LINC02363, AL162595.2, CCDC146, HAUS3, KIF14, PPP4R3A, STAT3, COL18A1-AS2, HNRNPL, KCNJ4, USP36, RC3H2, ERVK3-1, FXR2, ITIH4, PEX2, ILRUN-AS1,
LOC102724877, RNF10, RAB1B, DHX9, DIP2B, PSMA3, POLM, MVP, MKS1, PCDHB14, SPATS2L, RPL27, AREL1, ENSG00000235020, CPB2-AS1, LOC101928525, ENSG00000226853, CDK7, IL6ST-DT, CRAT, ENSG00000272888, RGL1, DENND6B, PCSK6-AS1, RPL35,
NOCT, AIFM2, CKLF-CMTM1, TDP2, PRKCQ, ZKSCAN7, PLEC, PHKG2, CENPC, ZC3H11A, OAF, YIPF3, SNURF, MAFB, ATP6V1G1, ENSG00000267740, ENSG00000256591, TAFA2, ENSG00000260018, ENSG00000234509, TRIM28, MPND, DLAT, COQ10B, CDS2,
KLHL21, ADCY6-DT, MTHFR, NCOR2, HSPA9, C8orf76, RINL, GPR6, NECTIN1, AC027031.2, SLC16A13, CHKA, RLIG1, TGOLN2, MIB1, ICMT-DT, AC104123.1, KDM4B, TDRKH, DLL1, AP1M1, PPP2R5A, ENSG00000277653, CLK2, MAP2K2,
FAM219A, GHRHR, LMCD1, IQSEC1, NAA38, TICAM1, LACTB2, HEXIM2-AS2, TMEM94, MED17, AC100778.1, ARHGAP12, CDC42SE2, ZNF544, NOSIP, TAPT1, PEX14, RERG, ZNF609, PDCD2L, AAK1, MPC1, TNRC6C-AS1, TRAPPC2, WIPI1,
MIR100HG, PCNA, ST6GAL1, NUP205, UBE2T, ENSG00000267827, SHFL, TSLIG2, CTSD, DDR1, SLC44A4, TDRP, TYSND1, APOO, HGH1, ZCCHC4, ASTL, MKLN1-AS, SMUG1, ENSG00000255145, SLC38A1, CMTR2, LINC03143, AL161668.1, ANKRD13C,
CNIH2, BCL6, LGMN, DNAJB4, GID8, LYL1, ACADS, HSD17B12, ASB8, SMIM14-DT, LRP2BP, RAD23B, AL139412.1, TMEM70, MRPL45, CTSC, DBR1, PIGT, SNX31, SPATA33, PPID, PMF1-BGLAP, AL691482.3, SDHAF3, ENSG00000255663,
ZNF829, EIF2S1, DQX1, ADGRG6, FCGRT, ENSG00000272438, SULT6B1, LINC01143, ZBTB44, PDIA5, AC011374.1, ZNF134, ENSG00000230952, LOC105371083, ANO7, SHC1, AC084018.2, HDHD3, SGPP1, PARP3, ENSG00000225513, AGPAT3, IFT38, AHCTF1, ELOVL1,
KNOP1, FBXL19, ENSG00000250644, DBF4B, GRN, CLNS1A, MANBAL, SNX4, AL135999.3, ZNF417, ENSG00000260233, C9orf85, GPR19, MIR4795, LARP1, HILPDA-AS1, SCARNA16, PMPCB, PELP1, SCAF1, RDH11, SULT2B1, LINC01586, ZDHHC9, FXN,
FHIP1B, GLYCTK, HNF4A-AS1, TRPM7, ACTR6, LOC105371430, ZNF808, ENSG00000225442, HOXA4, ENSG00000267261, HAVCR2, FAM78A, CCDC88A, RPS21-DT, NLGN2, CSTF3-DT, ENSG00000267047, FAM47E-STBD1, CARM1, RBM39, AC135048.3, AP5Z1, ENSG00000120709, PROSER3, XRCC6,
RSRC1, KIAA0513, SREBF2, TMEM248, INKA2-AS1, RCCD1, ETV4, NATD1, SLC39A6, ZNF615, HELQ, RPS4XP16, MRPS17, ENSG00000264920, TRMT1, TTC14, CETN3-AS1, ENSG00000232983, METTL26, RPL34-DT, DVL1, ENSG00000235042, LOC102724594, SORT1, ENSG00000196605,
ENSG00000262481, RTN2, PSPH, ZNF219, PTCD3, RSPRY1, WDR90, PTPRU, ENSG00000218617, LINC01864, SAMD4B, ENSG00000259826, PTBP1, NEURL2, CD276, MAPK8IP2, FASTKD2, CDC40, IRF2BPL, NDUFAF2, TTC3, ZNF654, VPS37A, PDE6D, SLC27A5,
ANKRD20A5P, EWSR1, AC112220.2, TMEM208, DDX46
